Organism: Mus musculus
Source: Alliance of Genome Resources curated wild-type expression (part 11 of 11)
Aspect: anatomical structure
Further genes annotated only to more specific terms: 519

Genes expressed here, continued:
- Tfeb: (TS28, knock-in reporter) PMID:24194600
- Tfec: (TS28, knock-in reporter) PMID:24194600
- Tff3: (TS28, RT-PCR)
- Tfpi: (TS28, RNA in situ) PMID:16602821; (TS23, RNA in situ) PMID:16602821
- Tgfa: (TS28, RT-PCR)
- Tgfb2 (transforming growth factor, beta 2): (TS28, RNA in situ) PMID:16602821; (TS23, RNA in situ) PMID:16602821
- Tgfbi: (TS28, RNA in situ) PMID:16602821; (TS23, RNA in situ) PMID:16602821
- Tgfbr1: (TS28, RT-PCR); (TS28, knock-in reporter); 1 more
- Tgif1: (TS27, RT-PCR) PMID:15749073; (TS26, RT-PCR) PMID:15749073; 2 more
- Tgif2: (TS28, RT-PCR) PMID:15749073; (TS22, RNA in situ) PMID:14681479; 3 more
- Tgm2: (TS28, RT-PCR) PMID:15857675; (TS28, western) PMID:15857675
- Tgm3: (TS22, RNA in situ) PMID:14681479
- Th: (TS28, RNA in situ) PMID:16602821; (TS23, RNA in situ) PMID:16602821
- Thap6: (TS28, RNA in situ) PMID:16602821; (TS23, RNA in situ) PMID:16602821
- Thbd: (TS28, knock-in reporter) PMID:24194600
- Thbs1: (TS28, knock-in reporter) PMID:24194600; (TS27, RNA in situ) PMID:8400410
- Thbs4: (TS28, RT-PCR)
- Thnsl1: (TS28, RNA in situ) PMID:16602821; (TS23, RNA in situ) PMID:16602821
- Thoc2l: (TS28, RNA in situ) PMID:16602821; (TS23, RNA in situ) PMID:16602821
- Thra: (TS22, RNA in situ) PMID:14681479; (TS28, knock-in reporter) PMID:24194600
- Thrap3: (TS28, RNA in situ) PMID:15226823
- Thrsp: (TS23, RNA in situ) PMID:16602821; (TS28, RNA in situ) PMID:16602821
- Thsd7a: (TS28, RNA in situ) PMID:16602821; (TS23, RNA in situ) PMID:16602821; 1 more
- Tia1: (TS28, RNA in situ) PMID:15226823
- Tigar: (TS28, RT-PCR) PMID:24013501
- Timm10b (translocase of inner mitochondrial membrane 10B): (TS28, knock-in reporter) PMID:24194600
- Timm22 (translocase of inner mitochondrial membrane 22): (TS28, knock-in reporter) PMID:24194600
- Timp2: (TS28, RT-PCR) PMID:16985004
- Timp3: (TS28, knock-in reporter) PMID:24194600
- Tiprl: (TS28, knock-in reporter) PMID:24194600
- Tjp1: (TS28, RT-PCR)
- Tk1: (TS22, RNA in situ) PMID:14681479
- Tkt: (TS28, RT-PCR); (TS22, RNA in situ) PMID:14681479
- Tlcd4: (TS26, RT-PCR) PMID:15018818; (TS28, RT-PCR) PMID:15018818
- Tlcd5: (TS28, knock-in reporter) PMID:24194600
- Tldc2: (TS28, RNA in situ) PMID:26668325; (TS28, RT-PCR) PMID:26668325
- Tle1: (TS22, RNA in situ) PMID:14681479
- Tle3: (TS24, RNA in situ) PMID:8989517; (TS24, RNA in situ) PMID:8892234; 2 more
- Tle4: (TS23, RNA in situ) PMID:21267068; (TS24, RNA in situ) PMID:8892234
- Tle5: (TS23, RNA in situ) PMID:21267068; (TS22, RNA in situ) PMID:14681479
- Tlk1: (TS28, knock-in reporter) PMID:24194600
- Tlr2: (TS28, RT-PCR); (TS28, RNA in situ) PMID:16602821; 1 more
- Tlx3: (TS23, RNA in situ) PMID:16602821; (TS28, RNA in situ) PMID:16602821; 1 more
- Tm4sf20: (TS23, RNA in situ) PMID:16602821; (TS28, RNA in situ) PMID:16602821
- Tm4sf4: (TS28, knock-in reporter) PMID:24194600
- Tm9sf1: (TS28, western) PMID:38719197
- Tm9sf2: (TS28, western) PMID:38719197
- Tm9sf3: (TS28, western) PMID:38719197
- Tm9sf4: (TS28, western) PMID:38719197; (TS23, RNA in situ) PMID:16602821; 1 more
- Tmco6: (TS28, knock-in reporter) PMID:24194600
- Tmed10: (TS28, knock-in reporter) PMID:24194600
- Tmed3: (TS28, knock-in reporter) PMID:24194600
- Tmed4: (TS28, RNA in situ) PMID:16602821; (TS23, RNA in situ) PMID:16602821
- Tmeff1: (TS23, RNA in situ) PMID:11025219; (TS22, RNA in situ) PMID:14681479
- Tmem106b: (TS28, knock-in reporter) PMID:24194600
- Tmem106c: (TS28, RNA in situ) PMID:15226823
- Tmem109: (TS23, RNA in situ) PMID:16602821; (TS28, RNA in situ) PMID:16602821
- Tmem119: (TS28, knock-in reporter) PMID:24194600
- Tmem129: (TS28, knock-in reporter) PMID:24194600
- Tmem131l: (TS22, RNA in situ) PMID:14681479; (TS22, RNA in situ) PMID:17953485
- Tmem132a: (TS28, knock-in reporter) PMID:24194600
- Tmem14a: (TS28, knock-in reporter) PMID:24194600
- Tmem151b: (TS28, knock-in reporter) PMID:24194600
- Tmem161b: (TS28, knock-in reporter) PMID:24194600
- Tmem176b: (TS26, RT-PCR) PMID:16814752; (TS28, northern) PMID:16814752; 3 more
- Tmem181a (transmembrane protein 181A): (TS28, knock-in reporter) PMID:24194600
- Tmem184b: (TS28, knock-in reporter) PMID:24194600
- Tmem222: (TS28, knock-in reporter) PMID:24194600
- Tmem248: (TS28, knock-in reporter) PMID:24194600
- Tmem256 (transmembrane protein 256): (TS28, knock-in reporter) PMID:24194600
- Tmem26: (TS28, RT-PCR) PMID:21980401
- Tmem33: (TS23, RNA in situ) PMID:16602821; (TS28, RNA in situ) PMID:16602821
- Tmem50b: (TS22, RNA in situ) PMID:14681479; (TS28, RNA in situ) PMID:18541381
- Tmem51: (TS28, knock-in reporter) PMID:24194600
- Tmem64: (TS28, RNA in situ) PMID:15226823
- Tmem86a: (TS28, RNA in situ) PMID:15226823
- Tmem86b: (TS28, knock-in reporter) PMID:24194600
- Tmem9: (TS23, RNA in situ) PMID:16602821; (TS28, RNA in situ) PMID:16602821
- Tmem97: (TS28, knock-in reporter) PMID:24194600
- Tmod1: (TS23, RNA in situ) PMID:7851652
- Tmod2: (TS28, knock-in reporter) PMID:24194600; (TS28, knock-in reporter) PMID:12799133
- Tmod3: (TS22, RNA in situ) PMID:14681479
- Tmpo: (TS22, RNA in situ) PMID:21440680; (TS22, RNA in situ) PMID:14681479; 2 more
- Tmprss15: (TS22, RNA in situ) PMID:12466854
- Tmprss2: (TS28, RT-PCR) PMID:20152175
- Tmprss3: (TS22, RNA in situ) PMID:12466854
- Tmtc3: (TS28, knock-in reporter) PMID:24194600
- Tmtc4: (TS28, knock-in reporter) PMID:24194600
- Tmub2: (TS28, knock-in reporter) PMID:24194600
- Tmx2: (TS28, knock-in reporter) PMID:24194600
- Tnc: (TS28, northern) PMID:7687262; (TS28, northern) PMID:1717349; 6 more
- Tnf: (TS28, RT-PCR)
- Tnfaip1 (tumor necrosis factor, alpha-induced protein 1 (endothelial)): (TS28, RT-PCR) PMID:24737445
- Tnfrsf19: (TS27, western) PMID:18186492; (TS28, western) PMID:18186492; 1 more
- Tnfrsf8: (TS28, RT-PCR)
- Tnfsf10: (TS23, RNA in situ) PMID:16602821; (TS28, RNA in situ) PMID:16602821
- Tnip1 (TNFAIP3 interacting protein 1): (TS28, knock-in reporter) PMID:24194600
- Tnk2: (TS23, RNA in situ) PMID:16602821; (TS28, immunohistochemistry) PMID:16052498; 8 more
- Tnks2 (tankyrase, TRF1-interacting ankyrin-related ADP-ribose polymerase 2): (TS28, RNA in situ) PMID:15226823; (TS28, knock-in reporter) PMID:24194600
- Tnmd: (TS27, northern) PMID:11357195; (TS25, RNA in situ) PMID:11357195
- Tnni1 (troponin I, skeletal, slow 1): (TS28, knock-in reporter) PMID:24194600
- Tnpo2: (TS28, knock-in reporter) PMID:24194600
- Tnrc6a: (TS22, RNA in situ) PMID:14681479
- Toe1: (TS28, knock-in reporter) PMID:24194600
- Tomm6: (TS28, knock-in reporter) PMID:24194600
- Tomm70a: (TS22, RNA in situ) PMID:14681479
- Top2a: (TS22, RNA in situ) PMID:14681479
- Top2b: (TS28, RNA in situ) PMID:16602821; (TS23, RNA in situ) PMID:16602821
- Top3a: (TS28, knock-in reporter) PMID:24194600
- Tor1a: (TS27, western) PMID:16458269; (TS28, western) PMID:16458269; 1 more
- Tor1aip1: (TS28, knock-in reporter) PMID:24194600
- Tor1aip2: (TS28, RNA in situ) PMID:15226823
- Tor1b: (TS28, western) PMID:16458269; (TS28, western) PMID:20015956; 1 more
- Tor2a: (TS28, western) PMID:20015956
- Tox4: (TS28, knock-in reporter) PMID:24194600
- Tpcn1: (TS28, RT-PCR) PMID:19557428; (TS28, RNA in situ) PMID:19557428; 1 more
- Tpcn2: (TS28, knock-in reporter) PMID:24194600; (TS28, RT-PCR) PMID:19557428; 1 more
- Tpd52: (TS28, RNA in situ) PMID:15226823
- Tpgs2: (TS28, knock-in reporter) PMID:24194600
- Tph1: (TS28, RT-PCR) PMID:19181488; (TS23, RNA in situ) PMID:16602821; 1 more
- Tph2: (TS23, RNA in situ) PMID:16602821; (TS28, RNA in situ) PMID:16602821; 1 more
- Tpi1: (TS22, RNA in situ) PMID:14681479; (TS22, RNA in situ) PMID:17626619
- Tpp1: (TS28, RNA in situ) PMID:25303899; (TS28, RNA in situ) PMID:16602821; 4 more
- Tppp (tubulin polymerization promoting protein): (TS28, knock-in reporter) PMID:24194600
- Trac (T cell receptor alpha constant): (TS28, RT-PCR)
- Traf4: (TS22, RNA in situ) PMID:14681479
- Trak1: (TS28, western) PMID:23395375
- Trak2: (TS28, western) PMID:23395375
- Trappc10: (TS22, RNA in situ) PMID:14681479
- Trappc2: (TS28, knock-in reporter) PMID:24194600
- Trappc2b: (TS28, knock-in reporter) PMID:24194600
- Trbv14: (TS28, RT-PCR)
- Trib1 (tribbles pseudokinase 1): (TS28, RNA in situ) PMID:16602821; (TS23, RNA in situ) PMID:16602821
- Trib2: (TS22, RNA in situ) PMID:14681479; (TS28, knock-in reporter) PMID:24194600; 2 more
- Trib3: (TS23, RNA in situ) PMID:16602821; (TS28, RNA in situ) PMID:16602821
- Trim13: (TS27, RNA in situ) PMID:15618518
- Trim2: (TS23, RNA in situ) PMID:16602821; (TS28, RNA in situ) PMID:16602821; 2 more
- Trim21: (TS28, RNA in situ) PMID:16602821; (TS23, RNA in situ) PMID:16602821
- Trim25: (TS22, RNA in situ) PMID:14681479
- Trim28: (TS23, RNA in situ) PMID:16602821; (TS27, RNA in situ) PMID:15618518; 1 more
- Trim3: (TS28, knock-in reporter) PMID:24194600
- Trim39: (TS28, knock-in reporter) PMID:24194600
- Trim44: (TS28, RNA in situ) PMID:16602821; (TS23, RNA in situ) PMID:16602821
- Trim5 (tripartite motif-containing 5): (TS23, RNA in situ) PMID:16602821; (TS28, RNA in situ) PMID:16602821
- Trim59: (TS28, knock-in reporter) PMID:24194600
- Trim67: (TS23, western) PMID:29911180; (TS28, western) PMID:29911180
- Trim9 (tripartite motif-containing 9): (TS27, RNA in situ) PMID:15618518; (TS22, RNA in situ) PMID:14681479; 7 more
- Trio: (TS28, western) PMID:16943433; (TS27, RT-PCR) PMID:16943433; 2 more
- Trip13: (TS28, knock-in reporter) PMID:24194600
- Trip4: (TS28, RNA in situ) PMID:15226823
- Trit1: (TS22, RNA in situ) PMID:14681479; (TS28, knock-in reporter) PMID:24194600
- Trmt112 (tRNA methyltransferase 11-2): (TS24, RNA in situ) PMID:22685353; (TS21, RNA in situ) PMID:22685353
- Trmt1l: (TS26, knock-in reporter) PMID:17198746; (TS28, knock-in reporter) PMID:17198746
- Trmt2a: (TS28, RT-PCR) PMID:14614146
- Trmt9b: (TS28, RNA in situ) PMID:16602821; (TS23, RNA in situ) PMID:16602821
- Trp53: (TS28, RT-PCR); (TS28, western) PMID:24013501; 6 more
- Trp53bp1: (TS28, immunohistochemistry) PMID:26303202
- Trp53inp1: (TS22, RNA in situ) PMID:14681479
- Trp53inp2: (TS21, RNA in situ) PMID:17238154
- Trp53rkb: (TS28, RNA in situ) PMID:15226823
- Trp63: (TS28, RT-PCR) PMID:9774969
- Trpc4: (TS28, western) PMID:17345099; (TS28, RT-PCR) PMID:17345099; 2 more
- Trpm2: (TS27, northern) PMID:8026071; (TS22, RNA in situ) PMID:14681479; 2 more
- Trpm7: (TS28, knock-in reporter) PMID:24194600
- Trpv1: (TS23, RNA in situ) PMID:16602821; (TS28, RNA in situ) PMID:16602821
- Trpv3: (TS28, RNA in situ) PMID:16602821; (TS23, RNA in situ) PMID:16602821
- Trpv4: (TS28, RNA in situ) PMID:16602821; (TS23, RNA in situ) PMID:16602821
- Trpv5: (TS23, RNA in situ) PMID:16602821; (TS28, RNA in situ) PMID:16602821
- Trpv6: (TS28, RNA in situ) PMID:16602821; (TS23, RNA in situ) PMID:16602821
- Try4 (trypsin 4): (TS28, knock-in reporter) PMID:24194600
- Tsc1: (TS23, RNA in situ) PMID:16602821; (TS28, RNA in situ) PMID:16602821
- Tsc2: (TS28, RNA in situ) PMID:16602821; (TS23, RNA in situ) PMID:16602821
- Tsc22d1: (TS22, RNA in situ) PMID:14681479
- Tsc22d4: (TS28, RT-PCR) PMID:15895388
- Tsen54: (TS28, RNA in situ) PMID:15226823
- Tsg101: (TS28, RT-PCR)
- Tspan11: (TS28, knock-in reporter) PMID:24194600
- Tspan14: (TS28, RNA in situ) PMID:16602821; (TS23, RNA in situ) PMID:16602821
- Tspan5: (TS22, RNA in situ) PMID:11472858; (TS24, RNA in situ) PMID:11472858
- Tspan7: (TS23, RNA in situ) PMID:16602821; (TS28, RNA in situ) PMID:16602821
- Tspo: (TS23, RNA in situ) PMID:16602821; (TS28, RNA in situ) PMID:16602821
- Tspyl2: (TS23, RNA in situ) PMID:16602821; (TS28, RNA in situ) PMID:16602821; 2 more
- Tst: (TS22, RNA in situ) PMID:14681479; (TS28, knock-in reporter) PMID:24194600
- Ttc28: (TS28, RNA in situ) PMID:16602821; (TS23, RNA in situ) PMID:16602821
- Ttc3 (tetratricopeptide repeat domain 3): (TS28, RNA in situ) PMID:10473140; (TS22, RNA in situ) PMID:14681479
- Ttc8: (TS28, RT-PCR) PMID:25776555
- Ttr: (TS23, RNA in situ) PMID:16602821; (TS28, RNA in situ) PMID:16602821
- Ttyh1: (TS22, RNA in situ) PMID:17953485; (TS22, RNA in situ) PMID:14681479; 2 more
- Tub: (TS22, RNA in situ) PMID:9700199; (TS24, RNA in situ) PMID:9700199; 1 more
- Tuba1a: (TS24, RNA in situ) PMID:17584854; (TS28, RT-PCR) PMID:20466094; 1 more
- Tuba8: (TS28, RT-PCR) PMID:20466094
- Tubb2a: (TS28, RT-PCR)
- Tubb2b: (TS28, RT-PCR) PMID:20466094
- Tubb3: (TS22, immunohistochemistry) PMID:19187780; (TS22, immunohistochemistry) PMID:22101279; 7 more
- Tubb4a: (TS22, RNA in situ) PMID:14681479; (TS28, RT-PCR); 1 more
- Tubb5: (TS28, RT-PCR)
- Tube1: (TS28, RNA in situ) PMID:16602821; (TS23, RNA in situ) PMID:16602821
- Tulp3: (TS28, knock-in reporter) PMID:24194600
- Tunar: (TS28, immunohistochemistry) PMID:35036403; (TS28, RT-PCR) PMID:35036403; 1 more
- Twf1: (TS28, RNA in situ) PMID:15226823; (TS22, RNA in situ) PMID:14681479
- Twist1: (TS23, RNA in situ) PMID:16602821; (TS28, RNA in situ) PMID:16602821
- Twsg1: (TS28, RT-PCR)
- Txndc5: (TS28, knock-in reporter) PMID:24194600
- Txnip: (TS22, RNA in situ) PMID:14681479
- Txnrd2: (TS28, RT-PCR) PMID:14614146
- Tymp: (TS23, RNA in situ) PMID:16602821; (TS28, RNA in situ) PMID:16602821
- Tyr: (TS28, RNA in situ) PMID:16602821; (TS23, RNA in situ) PMID:16602821
- Tyw1: (TS28, knock-in reporter) PMID:24194600
- Ubash3a (ubiquitin associated and SH3 domain containing, A): (TS22, RNA in situ) PMID:12466854
- Ube2a: (TS28, knock-in reporter) PMID:24194600
- Ube2b: (TS28, knock-in reporter) PMID:24194600
- Ube2e1: (TS22, RNA in situ) PMID:22783725; (TS24, RNA in situ) PMID:22783725
- Ube2e2: (TS28, knock-in reporter) PMID:24194600
- Ube2g2: (TS22, RNA in situ) PMID:14681479
- Ube2h: (TS28, RT-PCR)
- Ube2k: (TS22, RNA in situ) PMID:14681479; (TS28, RNA in situ) PMID:15226823
- Ube2m: (TS28, knock-in reporter) PMID:24194600
- Ube2o: (TS28, knock-in reporter) PMID:24194600
- Ube3a: (TS28, RNA in situ) PMID:16602821; (TS28, western) PMID:24155239; 1 more
- Ube3b: (TS28, RNA in situ) PMID:23200864; (TS22, RNA in situ) PMID:14681479
- Ube3c: (TS22, RNA in situ) PMID:14681479
- Ube4b (ubiquitination factor E4B): (TS22, RNA in situ) PMID:14681479
- Ubn2 (ubinuclein 2): (TS28, RNA in situ) PMID:16602821; (TS23, RNA in situ) PMID:16602821
- Ubxn2a (UBX domain protein 2A): (TS28, knock-in reporter) PMID:24194600
- Ubxn7: (TS28, knock-in reporter) PMID:24194600
- Uchl1 (ubiquitin carboxy-terminal hydrolase L1): (TS22, RNA in situ) PMID:14681479; (TS28, RNA in situ) PMID:16602821; 4 more
- Ufd1: (TS28, immunohistochemistry) PMID:14614146; (TS28, RT-PCR) PMID:14614146
- Ufl1: (TS28, western) PMID:20531390; (TS28, immunohistochemistry) PMID:20531390
- Uhrf1: (TS27, RNA in situ) PMID:15618518
- Ulk1: (TS23, RNA in situ) PMID:16602821; (TS28, RNA in situ) PMID:15226823; 1 more
- Ulk2: (TS22, RNA in situ) PMID:14681479
- Ulk4: (TS28, western) PMID:24284070
- Umad1: (TS23, RNA in situ) PMID:16602821; (TS28, RNA in situ) PMID:16602821
- Unc13b: (TS28, RNA in situ) PMID:16602821; (TS23, RNA in situ) PMID:16602821
- Unc5c (unc-5 netrin receptor C): (TS28, RNA in situ) PMID:15226823; (TS28, RNA in situ) PMID:16602821; 1 more
- Unc5cl: (TS23, RNA in situ) PMID:16602821; (TS28, RNA in situ) PMID:16602821
- Uncx (UNC homeobox): (TS23, RNA in situ) PMID:16602821; (TS28, RNA in situ) PMID:16602821; 2 more
- Upf3a: (TS28, RNA in situ) PMID:23821644; (TS28, immunohistochemistry) PMID:23821644; 1 more
- Upf3b: (TS28, immunohistochemistry) PMID:23821644; (TS26, RNA in situ) PMID:23821644
- Uqcrc1: (TS22, RNA in situ) PMID:14681479
- Uqcrh: (TS22, RNA in situ) PMID:14681479
- Uqcrq (ubiquinol-cytochrome c reductase, complex III subunit VII): (TS27, RT-PCR) PMID:16901643; (TS26, RT-PCR) PMID:16901643; 2 more
- Urb1: (TS22, RNA in situ) PMID:12466854
- Urod: (TS22, RNA in situ) PMID:14681479
- Usf1: (TS27, RNA in situ) PMID:15618518
- Usf2: (TS28, RNA in situ) PMID:15226823
- Usf3: (TS28, knock-in reporter) PMID:24194600
- Ush1g: (TS28, RT-PCR) PMID:12588793
- Uso1: (TS23, RNA in situ) PMID:16602821; (TS28, RNA in situ) PMID:16602821
- Usp1 (ubiquitin specific peptidase 1): (TS28, RNA in situ) PMID:15226823
- Usp10: (TS28, RT-PCR)
- Usp14: (TS28, knock-in reporter) PMID:24194600; (TS28, RNA in situ) PMID:16602821; 1 more
- Usp2: (TS28, knock-in reporter) PMID:24194600
- Usp22 (ubiquitin specific peptidase 22): (TS28, RNA in situ) PMID:15226823; (TS28, knock-in reporter) PMID:24194600
- Usp27x: (TS23, RNA in situ) PMID:16602821; (TS28, RNA in situ) PMID:16602821
- Usp29: (TS28, RNA in situ) PMID:10958632
- Usp3: (TS28, knock-in reporter) PMID:24194600
- Usp33: (TS28, western) PMID:27528230
- Usp38: (TS28, knock-in reporter) PMID:24194600
- Utp20: (TS28, RNA in situ) PMID:15226823
- Utp3: (TS28, RNA in situ) PMID:11404095; (TS27, RNA in situ) PMID:11404095
- Utrn: (TS28, western) PMID:39760982; (TS28, RT-PCR); 1 more
- Uts2b: (TS28, knock-in reporter) PMID:24194600
- Uxt (ubiquitously expressed prefoldin like chaperone): (TS28, RNA in situ) PMID:15226823
- Vamp2: (TS23, RNA in situ) PMID:16602821; (TS22, RNA in situ) PMID:14681479; 1 more
- Vangl1: (TS25, RNA in situ) PMID:16487141
- Vangl2: (TS27, western) PMID:31909712; (TS25, RNA in situ) PMID:16487141
- Vasp: (TS27, western) PMID:10069337; (TS28, western) PMID:10069337
- Vat1l: (TS28, RNA in situ) PMID:16602821; (TS23, RNA in situ) PMID:16602821
- Vax1 (ventral anterior homeobox 1): (TS28, knock-in reporter) PMID:24194600
- Vcam1: (TS23, RNA in situ) PMID:16602821; (TS28, RNA in situ) PMID:16602821
- Vcan: (TS28, RNA in situ) PMID:16602821; (TS23, immunohistochemistry) PMID:26385570; 2 more
- Vcl (vinculin): (TS28, RT-PCR); (TS28, western) PMID:12133899
- Vdac1: (TS23, RNA in situ) PMID:16602821; (TS28, RNA in situ) PMID:16602821; 3 more
- Vdac2: (TS22, RNA in situ) PMID:14681479
- Vegfa: (TS24, immunohistochemistry) PMID:26646502; (TS28, RT-PCR); 1 more
- Vegfb: (TS23, RNA in situ) PMID:16602821; (TS28, RNA in situ) PMID:16602821; 2 more
- Vezt: (TS28, knock-in reporter) PMID:24194600
- Vgll3: (TS28, RNA in situ) PMID:19118645
- Vhl: (TS24, RNA in situ) PMID:8521303
- Vil1: (TS28, RT-PCR)
- Vim: (TS22, RNA in situ) PMID:14681479; (TS21, immunohistochemistry) PMID:18231966; 2 more
- Vip: (TS28, RT-PCR)
- Vldlr: (TS28, RNase protection) PMID:19393635; (TS23, RNA in situ) PMID:10380922; 5 more
- Vopp1: (TS28, RNA in situ) PMID:15226823; (TS28, knock-in reporter) PMID:24194600
- Vps13a: (TS23, RNA in situ) PMID:16602821; (TS28, RNA in situ) PMID:16602821
- Vps13b: (TS28, RT-PCR) PMID:37573958
- Vps13c (vacuolar protein sorting 13C): (TS28, RT-PCR) PMID:23055939; (TS28, RT-PCR) PMID:30995482
- Vps25: (TS28, knock-in reporter) PMID:24194600
- Vps26c: (TS22, RNA in situ) PMID:12466854; (TS22, RNA in situ) PMID:14681479
- Vps35: (TS28, RT-PCR)
- Vps37d (vacuolar protein sorting 37D): (TS28, knock-in reporter) PMID:24194600
- Vps4a: (TS28, knock-in reporter) PMID:24194600
- Vps72: (TS27, RNA in situ) PMID:15618518; (TS28, RNA in situ) PMID:16602821; 1 more
- Vps9d1: (TS28, knock-in reporter) PMID:24194600
- Vsnl1: (TS28, RNA in situ) PMID:16602821; (TS23, RNA in situ) PMID:16602821
- Vstm5: (TS28, RT-PCR) PMID:27683913
- Vsx2: (TS23, RNA in situ) PMID:16602821; (TS28, RNA in situ) PMID:16602821
- Vti1a: (TS28, knock-in reporter) PMID:24194600
- Vwa8: (TS28, RT-PCR) PMID:29660410
- Wac: (TS28, western) PMID:37402055; (TS28, immunohistochemistry) PMID:37402055
- Wapl: (TS22, RNA in situ) PMID:14681479
- Wars1: (TS23, RNA in situ) PMID:16602821; (TS28, RNA in situ) PMID:16602821
- Wasf1: (TS27, western) PMID:30687000; (TS26, western) PMID:30687000; 3 more
- Washc3: (TS23, RNA in situ) PMID:16602821; (TS28, RNA in situ) PMID:16602821; 1 more
- Wbp1l: (TS28, knock-in reporter) PMID:24194600
- Wdr12 (WD repeat domain 12): (TS28, RNA in situ) PMID:16602821; (TS28, knock-in reporter) PMID:24194600; 1 more
- Wdr13: (TS28, RNA in situ) PMID:16602821; (TS23, RNA in situ) PMID:16602821
- Wdr45: (TS28, immunohistochemistry) PMID:34799629; (TS28, western) PMID:34799629
- Wdr46: (TS28, RNA in situ) PMID:16602821; (TS23, RNA in situ) PMID:16602821
- Wdr62: (TS25, RNA in situ) PMID:20729831
- Wdr83: (TS28, immunohistochemistry) PMID:37509073
- Wdr83os: (TS28, RNA in situ) PMID:15226823
- Wfdc2 (WAP four-disulfide core domain 2): (TS28, RNA in situ) PMID:16602821; (TS23, RNA in situ) PMID:16602821
- Whamm (WAS protein homolog associated with actin, golgi membranes and microtubules): (TS28, knock-in reporter) PMID:24194600
- Wif1: (TS22, RNA in situ) PMID:18586116; (TS22, RNA in situ) PMID:14681479; 2 more
- Wiz: (TS27, RNA in situ) PMID:9795207; (TS28, RNA in situ) PMID:16602821; 5 more
- Wls: (TS22, immunohistochemistry) PMID:20549736; (TS21, immunohistochemistry) PMID:20549736; 1 more
- Wnk1: (TS23, RNA in situ) PMID:16602821; (TS22, RNA in situ) PMID:14681479; 2 more
- Wnk2 (WNK lysine deficient protein kinase 2): (TS28, RNA in situ) PMID:21733846; (TS22, RNA in situ) PMID:21733846
- Wnt1: (TS23, RNA in situ) PMID:16602821; (TS23, RNA in situ) PMID:21267068; 5 more
- Wnt10a: (TS28, northern) PMID:8875992
- Wnt10b: (TS28, northern) PMID:8875992
- Wnt11: (TS28, RT-PCR); (TS28, knock-in reporter) PMID:24194600
- Wnt2b: (TS22, RNA in situ) PMID:17953485; (TS22, RNA in situ) PMID:14681479; 1 more
- Wnt3: (TS28, RT-PCR); (TS21, RNA in situ) PMID:1363370; 1 more
- Wnt3a: (TS23, RNA in situ) PMID:16602821; (TS23, RNA in situ) PMID:21267068; 3 more
- Wnt5a: (TS28, RT-PCR)
- Wnt5b: (TS28, RNA in situ) PMID:16602821; (TS28, RT-PCR); 2 more
- Wnt7a: (TS22, RNA in situ) PMID:14681479; (TS22, RNA in situ) PMID:17953485; 6 more
- Wnt7b: (TS22, RNA in situ) PMID:14681479; (TS22, RNA in situ) PMID:17953485; 2 more
- Wnt8a: (TS22, RNA in situ) PMID:14681479; (TS23, RNA in situ) PMID:21267068
- Wt1: (TS22, RNA in situ) PMID:14681479
- Wtip: (TS28, knock-in reporter) PMID:24194600
- Wwox: (TS26, immunohistochemistry) PMID:15026124; (TS27, immunohistochemistry) PMID:15026124; 5 more
- Wwtr1: (TS27, western) PMID:31586559
- Xab2: (TS28, RNA in situ) PMID:15226823
- Xbp1: (TS28, RT-PCR) PMID:18528784; (TS28, RNA in situ) PMID:17890727
- Xcr1: (TS28, RNA in situ) PMID:16602821; (TS23, RNA in situ) PMID:16602821
- Xiap: (TS28, RT-PCR)
- Xlr3a: (TS27, RT-PCR) PMID:15908953; (TS28, RT-PCR) PMID:15908953
- Xlr3b: (TS27, RT-PCR) PMID:15908953; (TS28, RT-PCR) PMID:15908953
- Xlr4b: (TS28, RT-PCR) PMID:15908953; (TS27, RT-PCR) PMID:15908953
- Xlr4c: (TS27, RT-PCR) PMID:15908953
- Xpnpep3: (TS28, knock-in reporter) PMID:24194600
- Xpo1: (TS22, RNA in situ) PMID:14681479
- Xpo4: (TS23, RNA in situ) PMID:16602821; (TS28, RNA in situ) PMID:16602821
- Xrcc1 (X-ray repair complementing 1): (TS28, RT-PCR)
- Yap1: (TS23, western) PMID:31586559; (TS27, western) PMID:31586559; 2 more
- Yars1: (TS22, RNA in situ) PMID:14681479
- Ybx1: (TS21, RNA in situ) PMID:17082189
- Ybx3: (TS28, RNA in situ) PMID:15226823
- Yju2: (TS28, knock-in reporter) PMID:24194600
- Ylpm1: (TS28, knock-in reporter) PMID:24194600
- Yod1: (TS28, knock-in reporter) PMID:24194600
- Ypel1: (TS28, knock-in reporter) PMID:24194600
- Ypel3: (TS28, knock-in reporter) PMID:24194600
- Ypel5: (TS28, RNA in situ) PMID:15226823
- Ywhab: (TS28, western) PMID:34942119; (TS27, western) PMID:34942119
- Ywhae (tyrosine 3-monooxygenase/tryptophan 5-monooxygenase activation protein, epsilon polypeptide): (TS22, RNA in situ) PMID:14681479
- Ywhag: (TS23, RNA in situ) PMID:16602821; (TS22, RNA in situ) PMID:14681479; 1 more
- Ywhah (tyrosine 3-monooxygenase/tryptophan 5-monooxygenase activation protein, eta polypeptide): (TS22, RNA in situ) PMID:14681479; (TS23, RNA in situ) PMID:16602821; 2 more
- Ywhaq: (TS28, RT-PCR)
- Ywhaz: (TS28, RT-PCR); (TS23, RNA in situ) PMID:16602821; 1 more
- Yy1: (TS26, RT-PCR) PMID:19638226; (TS28, RT-PCR) PMID:19638226; 3 more
- Yy2: (TS27, RT-PCR) PMID:19638226; (TS24, RT-PCR) PMID:19638226; 4 more
- Zbed4: (TS28, knock-in reporter) PMID:24194600
- Zbtb16: (TS22, RNA in situ) PMID:14681479; (TS28, RT-PCR) PMID:27163549
- Zbtb18: (TS23, RNA in situ) PMID:16602821; (TS23, RNA in situ) PMID:17447250; 3 more
- Zbtb20 (zinc finger and BTB domain containing 20): (TS22, RNA in situ) PMID:17953485; (TS22, RNA in situ) PMID:14681479; 2 more
- Zbtb4: (TS28, knock-in reporter) PMID:24194600
- Zbtb43: (TS28, knock-in reporter) PMID:24194600
- Zbtb5: (TS28, knock-in reporter) PMID:24194600
- Zdbf2: (TS27, RT-PCR) PMID:24589776; (TS28, RT-PCR) PMID:24589776
- Zdhhc2: (TS28, RNA in situ) PMID:15226823
- Zdhhc23: (TS28, knock-in reporter) PMID:24194600
- Zdhhc24: (TS28, knock-in reporter) PMID:24194600
- Zdhhc8: (TS28, RT-PCR) PMID:14614146
- Zeb1: (TS23, RNA in situ) PMID:16602821; (TS28, RNA in situ) PMID:16602821
- Zeb2: (TS28, RT-PCR) PMID:11448942; (TS22, RNA in situ) PMID:16957952; 2 more
- Zer1 (zyg-11 related, cell cycle regulator): (TS23, RNA in situ) PMID:16602821; (TS28, RNA in situ) PMID:16602821
- Zfand5: (TS22, RNA in situ) PMID:14681479
- Zfhx2: (TS28, northern) PMID:16257534
- Zfhx2os: (TS28, northern) PMID:16257534; (TS21, RNA in situ) PMID:16257534
- Zfhx4: (TS28, RT-PCR) PMID:27163549; (TS28, RNA in situ) PMID:15226823
- Zfp106: (TS28, RT-PCR) PMID:27418600
- Zfp207 (zinc finger protein 207): (TS23, RNA in situ) PMID:16602821; (TS28, knock-in reporter) PMID:24194600; 1 more
- Zfp24: (TS23, RNA in situ) PMID:18096443; (TS21, RNA in situ) PMID:18096443; 1 more
- Zfp322a: (TS28, RNA in situ) PMID:16602821; (TS23, RNA in situ) PMID:16602821
- Zfp334: (TS28, knock-in reporter) PMID:24194600
- Zfp335 (zinc finger protein 335): (TS26, western) PMID:23178126; (TS28, knock-in reporter) PMID:23178126; 1 more
- Zfp346: (TS28, knock-in reporter) PMID:24194600
- Zfp354a: (TS28, RT-PCR)
- Zfp358 (zinc finger protein 358): (TS22, RNA in situ) PMID:14681479
- Zfp36: (TS28, RT-PCR)
- Zfp36l1: (TS28, RT-PCR)
- Zfp385a: (TS28, RNA in situ) PMID:16602821; (TS23, RNA in situ) PMID:16602821
- Zfp420: (TS28, knock-in reporter) PMID:24194600
- Zfp423: (TS22, knock-in reporter) PMID:17524391; (TS23, knock-in reporter) PMID:16943432; 6 more
- Zfp449: (TS28, RT-PCR) PMID:25546433
- Zfp516: (TS22, RNA in situ) PMID:14681479
- Zfp521: (TS28, RNA in situ) PMID:16602821; (TS27, RNA in situ) PMID:15618518; 1 more
- Zfp536: (TS28, knock-in reporter) PMID:24194600
- Zfp568: (TS28, RNA in situ) PMID:16602821; (TS23, RNA in situ) PMID:16602821
- Zfp580: (TS28, knock-in reporter) PMID:24194600
- Zfp593: (TS28, RNA in situ) PMID:15226823
- Zfp60: (TS28, knock-in reporter) PMID:24194600
- Zfp609: (TS28, knock-in reporter) PMID:24194600
- Zfp639: (TS28, RNA in situ) PMID:15226823
- Zfp688: (TS28, RNA in situ) PMID:15226823
- Zfp689: (TS28, knock-in reporter) PMID:24194600
- Zfp704: (TS28, RNA in situ) PMID:16602821; (TS23, RNA in situ) PMID:16602821
- Zfp758: (TS23, RNA in situ) PMID:16602821; (TS28, RNA in situ) PMID:16602821
- Zfp788: (TS22, RNA in situ) PMID:14681479
- Zfp830: (TS28, knock-in reporter) PMID:24194600
- Zfp862-ps: (TS27, RNA in situ) PMID:15618518
- Zfp871: (TS28, knock-in reporter) PMID:24194600
- Zfp945: (TS28, RNA in situ) PMID:16602821; (TS23, RNA in situ) PMID:16602821
- Zfp961: (TS23, RNA in situ) PMID:16602821; (TS28, RNA in situ) PMID:16602821; 1 more
- Zfpl1: (TS28, knock-in reporter) PMID:24194600
- Zfyve19: (TS28, RNA in situ) PMID:16602821; (TS23, RNA in situ) PMID:16602821
- Zfyve21: (TS28, knock-in reporter) PMID:24194600
- Zhx3: (TS22, RNA in situ) PMID:14681479; (TS28, knock-in reporter) PMID:24194600
- Zic1: (TS23, RT-PCR) PMID:14667578; (TS27, RT-PCR) PMID:14667578; 8 more
- Zic2: (TS26, RNA in situ) PMID:11756505; (TS28, northern) PMID:8557628; 4 more
- Zic3: (TS28, RNase protection) PMID:8557628; (TS28, northern) PMID:8557628; 1 more
- Zic4: (TS23, RNA in situ) PMID:16602821; (TS27, RNase protection) PMID:8682319; 3 more
- Zic5: (TS27, RNA in situ) PMID:15618518
- Zkscan3: (TS27, RNA in situ) PMID:15618518
- Zmat4: (TS28, RNA in situ) PMID:15226823
- Zmiz2 (zinc finger, MIZ-type containing 2): (TS28, knock-in reporter) PMID:24194600
- Zmynd15: (TS28, RNA in situ) PMID:16602821; (TS23, RNA in situ) PMID:16602821
- Zranb1: (TS28, RNA in situ) PMID:15226823
- Zrsr2: (TS28, RT-PCR)
- Zscan21: (TS28, knock-in reporter) PMID:24194600
- Zscan22: (TS28, RNA in situ) PMID:16602821; (TS23, RNA in situ) PMID:16602821
- Zwilch: (TS28, knock-in reporter) PMID:24194600
- Zwint: (TS23, RNA in situ) PMID:16602821; (TS28, RNA in situ) PMID:16602821
- Zzef1 (zinc finger, ZZ-type with EF hand domain 1): (TS28, knock-in reporter) PMID:24194600

Structure: cerebellum
Identifier: EMAPA:17787
Parent terms: part of metencephalon alar plate
Child terms with annotated genes: cerebellum intraventricular portion (20); rest of cerebellum (632); cerebellum dorsal part (4); cerebellum lateral part (7); cerebellum layer (1321); cerebellum vermis (37); cerebellar hemisphere (12); cerebellum lobe (10); cerebellum white matter (159); cerebellum Purkinje cell cluster (45); cerebellum gray matter (922); cerebellum lobule (32); cerebellum fissure (1)
